Organism: Homo sapiens
Source: Enrichr library Rummagene transcription factors
Set type: gene sets mined from supplementary tables of open-access papers
Resource: https://rummagene.com/

Genes (206):
COX6C RPS12 DUS1L RABAC1 HSP90AA1 BCAS3 AR GFRA1 EIF5AL1 ATP5MK B2M PRDX5 LY6E COX7A2 NPDC1 LDHA TKT COX7B HSP90AA4P CTNNB1 TPI1 MCCC2 HAGHL MYBL2 ETFA
IGFBP5 PSMB1 ATP5F1B TIMP1 RPL22 CAMTA1 FDX1 RPL22L1 FTH1 DHRS2 HSPA9 PRDX2 PMP22 UBB LAMTOR1 CPE RACK1 DMKN UQCRQ SPATS2L C1QBP GUK1 IFI27L1 H2AJ RBM3
RPS6KB2 REEP5 RSF1 SRM S100A11 HSPB1 CLIC3 CDK2AP2 S100A10 MGP CYC1 CYBA PREX1 GAL NMB BMP7 TSPYL6 ATP5IF1 SQSTM1 RPL39L SLC25A5 PGK1 CALML5 KRT18 CRABP2
LGALS3 COX4I1 PTMA GPX4 HIGD2B CCND1 RPS23 UCP2 GHITM PCMT1 GSTM3 RDX TFF3 COX7C LDLRAD4 CD63 HSP90AB1 ATOX1 IRX3 MT-ND2 TMEM14B ISG15 BUB3 COA4 TMEM14C
SLC3A2 SNRNP25 MT-ND5 MDK PPA1 G6PD SLC39A6 TTC3 ANXA2P2 CISD1 MDH2 EI24 H2AX ATP5MF EIF5A CCDC85B PKM TFF1 MYL12A SLC25A39 COX7A2P2 NOP10 SIAH2 EEF1A1 SSU72
SH3BGRL AURKAIP1 MRPL20 RRM2 BTF3 TMEM14EP ACTB MYL12B LGALS1 GAPDH ZFP36L2 POLD2 SUMO1 KRT81 IFI27 PSMA3 PKIB HMGA1 HSP90AB3P TMED10 FXYD3 MT2A SKP1 UQCC3 VDAC2
HMGN1 TMEM14DP PCP4 SDC1 ASS1 POMP LRRC75A ATP5F1C TIMCC TSPYL1 ATP1B1 TSTD1 TPM1 OST4 ITPRID2 CTSD ATP5MJ BLVRB KRT8 HNRNPH1 PSMA4 NQO1 VDAC1 IFI27L2 HIGD2A
SLC25A3 SNX3 MT-ATP6 MESP1 IGFBP4 RHOC MRPL11 RNF7 EEF1A1P5 NCBP2AS2 KLF6 S100A13 CAV1 CDC42 COXFA4 SCD BEX3 MT-ND4 S100A6 MT-CYB PRDX1 NDUFA1 ALDOA ANXA2 NPM1
TIMM8B PPP3CA FAAP20 RPS10 SSBP1 MT1X

Gene list: PMC6522222-NIHMS977514-supplement-Sup Table 15.xlsx-Parental WT5-Unnamed 0 POU6F2
Study: PMC6522222
